MSaaa
Caenorhabditis elegans, Alliance of Genome Resources curated wild-type expression

embryonic cell

Identifier: WBbt:0006438
Parent terms: is a embryonic cell

Genes expressed here (4):
- egl-18 (Putative transcription factor egl-18): (Nematoda Life Stage, in situ reporter) PMID:11532911
- elt-6 (Transcription factor elt-6): (Nematoda Life Stage, in situ reporter) PMID:11532911
- med-1 (GATA-type domain-containing protein): (Nematoda Life Stage, in situ reporter) PMID:11463373
- pha-4 (Defective pharyngeal development protein 4): (Nematoda Life Stage, immunohistochemistry) PMID:9649499
